Organism: Caenorhabditis elegans
Source: WormEnrichr library PPI Hubs BioGRID 2018
Set type: interaction partners of the named gene

Genes (26):
- npp-9 (Nuclear Pore complex Protein)
- cpg-2 (Chondroitin proteoglycan-2)
- tba-1 (Tubulin alpha chain)
- ecps-1 (Proteasome component Ecm29 N-terminal domain-containing protein)
- D2005.4 (TPR_REGION domain-containing protein)
- act-1 (Actin-1)
- rps-2 (Small ribosomal subunit protein uS5)
- ragc-1 (Ras-related GTP-binding protein C)
- png-1 (Peptide-N(4)-(N-acetyl-beta-glucosaminyl)asparagine amidase)
- col-144 (Nematode cuticle collagen N-terminal domain-containing protein)
- rpl-10a (Large ribosomal subunit protein uL1)
- tsr-1 (Xpo1 domain-containing protein)
- rab-1 (RAB family)
- kle-2 (Condensin-2 complex subunit kle-2)
- vit-5 (Vitellogenin-5)
- thum-1 (THUMP domain-containing protein)
- nemp-1 (Nuclear envelope integral membrane protein)
- samp-1 (Transmembrane protein 201 homolog)
- rpsa-1 (Small ribosomal subunit protein uS2)
- B0019.2 (SPK domain-containing protein)
- C16A11.5 (DUF7809 domain-containing protein;FRIGIDA-like protein;PX domain-containing protein)
- mrck-1 (Serine/threonine-protein kinase mrck-1;non-specific serine/threonine protein kinase)
- toe-2 (Target of ERK kinase mpk-1)
- imp-1 (IntraMembrane Protease (IMPAS) family)
- crt-1 (Calreticulin)
- rps-11 (Small ribosomal subunit protein uS17)

Set: ran-1
